Organism: Candida albicans SC5314
Source: Gene Ontology annotations
Aspect: molecular function
Evidence codes: IBA biological aspect of ancestor; ISA sequence alignment

Genes annotated directly (1):
- NPT1: enables, ISA PMID:17425674; IBA

GO term: nicotinate phosphoribosyltransferase activity
Catalysis of the reaction: nicotinate + 5-phospho-alpha-D-ribose 1-diphosphate + ATP + H2O = nicotinate beta-D-ribonucleotide + ADP + phosphate + diphosphate.
Identifier: GO:0004516
Parent terms: is a ligase activity, forming carbon-nitrogen bonds
